Therapeutic Target Database, literature-reported target

Drugs by highest clinical status
Investigative: ISIS 144379; ISIS 144396; ISIS 144368

Function: As part of the SPAP complex, activates spermatozoa motility. Participates in the reverse transport of cholesterol from tissues to the liver for excretion by promoting cholesterol efflux from tissues and by acting as a cofactor for the lecithin cholesterol acyltransferase (LCAT).
Class: mRNA target
Synonyms: Truncated apolipoprotein AI (mRNA); Apolipoprotein A1 (mRNA); Apolipoprotein A-I (mRNA); ApoAI (mRNA); ApoA-I (mRNA); Apo-AI (mRNA)
Gene: APOA1
Target: APOA1 messenger RNA (APOA1 mRNA)
